GO term: filopodium membrane
Species: Bos taurus
Database: Gene Ontology annotations
Description: The portion of the plasma membrane surrounding a filopodium.
Identifier: GO:0031527
Parent terms: is a cell projection membrane; part of filopodium
Aspect: cellular component
Evidence codes: IEA electronic annotation; ISS sequence or structural similarity

Genes annotated directly (1):
- ITGA3 (integrin subunit alpha 3): located in, ISS; IEA

Genes annotated directly: located in, IEA (10):
- ANTXR1 (ANTXR cell adhesion molecule 1)
- ARF6 (ADP ribosylation factor 6)
- FZD9 (frizzled class receptor 9)
- GAP43 (growth associated protein 43)
- MYO10 (myosin X)
- PALM (paralemmin)
- SYNE2 (spectrin repeat containing nuclear envelope protein 2)
- TBC1D10C (TBC1 domain family member 10C)
- UTRN (utrophin)
- VASP (vasodilator stimulated phosphoprotein)
